Drug targets in DrugBank (Homo sapiens), drug, status and target genes

KD7040 (status not stated): NOS2
L-erythro-7,8-dihydrobiopterin (experimental): NOS2, TH, PAH, PCBD1
Levamlodipine (approved): NOS2, NOS3, CACNA1D, CACNA1C
Mesalazine (approved): NOS2, CHUK, PPARG, IKBKB, PTGS2, PTGS1, ALOX5
Miconazole (approved): NOS2, KCNJ12, NOS3, KCNMA1, NR1I2, CACNA1C
N(5)-[(hydroxyamino)(imino)methyl]-L-ornithine (experimental): NOS2, NOS3, NOS1, ARG1
N(G)-Iminoethylornithine (experimental): NOS2, NOS3, NOS1
N,N-dimethylarginine (experimental): NOS2, NOS3
N-(4-{2-[(3-chlorobenzyl)amino]ethyl}phenyl)thiophene-2-carboximidamide (experimental): NOS2, NOS1
N-[2-(1,3-BENZODIOXOL-5-YL)ETHYL]-1-[2-(1H-IMIDAZOL-1-YL)-6-METHYLPYRIMIDIN-4-YL]-D-PROLINAMIDE (experimental): NOS2
N-[2-(4-AMINO-5,8-DIFLUORO-1,2-DIHYDROQUINAZOLIN-2-YL)ETHYL]-3-FURAMIDE (experimental): NOS2
N-[2-(6-AMINO-4-METHYLPYRIDIN-2-YL)ETHYL]-4-CYANOBENZAMIDE (experimental): NOS2
N-[3-(aminomethyl)benzyl]acetamidine (experimental): NOS2, NOS3, NOS1
N-omega-propyl-L-arginine (experimental): NOS2, NOS1
Nona-arginine (status not stated): NOS2
Pimagedine (status not stated): NOS2, TIMP3, CCR2, AOC1, AKR1B1
S,S'-(1,3-Phenylene-Bis(1,2-Ethanediyl))Bis-Isothiourea (experimental): NOS2, NOS3
S-Ethylisothiourea (experimental): NOS2, NOS3
Thiocitrulline (experimental): NOS2
Thiocoumarin (experimental): NOS2
Triflusal (approved): NOS2, NFKB1, PDE10A, PTGS1
(3S,5E)-3-propyl-3,4-dihydrothieno[2,3-f][1,4]oxazepin-5(2H)-imine (experimental): NOS3
1,2,4-Triazole-Carboxamidine (experimental): NOS3
2,4-Diamino-6-Phenyl-5,6,7,8,-Tetrahydropteridine (experimental): NOS3
5,6-Cyclic-Tetrahydropteridine (experimental): NOS3
6S-5,6,7,8-Tetrahydrobiopterin (experimental): NOS3
7-Nitroindazole-2-Carboxamidine (experimental): NOS3
Cacodylic acid (experimental): NOS3, AKR1B1, GNAT1
Canavanine (experimental): NOS3
L-N(omega)-Nitroarginine-2,4-L-diaminobutyric amide (experimental): NOS3, NOS1
L-N(omega)-nitroarginine-(4R)-amino-L-proline amide (experimental): NOS3, NOS1
L-homoarginine (experimental): NOS3
N-(Chlorophenyl)-N'-hydroxyguanidine (experimental): NOS3
N-omega-nitro-L-arginine methyl ester (status not stated): NOS3
N-{(3R,4S)-4-[(6-amino-4-methylpyridin-2-yl)methyl]pyrrolidin-3-yl}-N'-(3-chlorobenzyl)ethane-1,2-diamine (experimental): NOS3, NOS1
N-{(3S,4S)-4-[(6-AMINO-4-METHYLPYRIDIN-2-YL)METHYL]PYRROLIDIN-3-YL}-N'-(4-CHLOROBENZYL)ETHANE-1,2-DIAMINE (experimental): NOS3, NOS1
N-{(4S)-4-Amino-5-[(2-aminoethyl)amino]pentyl}-N'-nitroguanidine (experimental): NOS3, NOS1
N1,N14-Bis((S-Methyl)Isothioureido)Tetradecane (experimental): NOS3
Nitroarginine (experimental): NOS3, NOS1
S,S'-(1,4-Phenylene-Bis(1,2-Ethanediyl))Bis-Isothiourea (experimental): NOS3
